Retroperitoneal liposarcoma
Homo sapiens, Enrichr library Rare Diseases AutoRIF ARCHS4 Predictions

Set type: genes associated with a disease
Resource: https://amp.pharm.mssm.edu/geneshot/

Genes (200):
TRRAP, SKIC2, CCAR2, TYK2, RANGAP1, ARFGAP1, ZC3H7B, SLC4A2, SUPT5H, SDF4, TRIM28, MOGS, PKD1P1, ATAD3A, NACC1, UBTF, SBF1, SEC16A, CNOT3, NCOR2, RAVER1, USP5, INF2, PRR12, SEC61A1,
AP1B1, EML3, GCN1, BLTP2, OGFR, BTBD2, MYBBP1A, AP3D1, SCAF1, PRRC2A, OS9, E2F1, PRPF8, POM121, APH1A, RALY, CPSF1, PKN1, SCRIB, SEPTIN9, CSNK1G2, CARM1, WDR81, BSG, ZMIZ2,
NDOR1, GAK, MYO9B, RPTOR, HNRNPUL2, CLCN7, PTPN23, PCNX3, MAPKAPK2, AKT1S1, VARS1, WDR1, LMNB1, ARHGEF2, POLRMT, THOP1, TAOK2, PPP6R1, RUSF1, PTPA, TMEM259, HNRNPUL1, SRCAP, DOT1L, TRAF7,
INTS1, ZNF598, U2AF2, MINK1, NCLN, SRRT, NUCB1, PPP1R9B, REPIN1, STRN4, KLF16, CLPTM1, CLASRP, PTBP1, TAF15, AKT1, KMT2B, EIF3B, GNB2, SENP3, LMNB2, ZNF865, CALR, NELFB, GANAB,
CMTR1, HNRNPM, ISY1-RAB43, ANKRD52, PIEZO1, DDX54, KIFC1, SMG5, INPPL1, CIC, RAB5C, BAG6, EIF4H, CDC37, NUP210, PSMD3, CAPNS1, SMPD4, ERF, NOP9, ZDHHC5, SYMPK, PNPLA6, RNF40, DPP7,
SETD1A, PHRF1, DNM2, RAB35, TBC1D9B, PLEKHM2, ATXN7L3, CAPN1, ACTN4, RTEL1, PRKCSH, LONP1, FLII, ILF3, SF1, BAX, HIRA, POLD1, CHERP, HNRNPL, CAPN15, MTA1, PPP1R12C, PLXNB2, FBXL19,
POLR2A, UPF1, SNRNP70, SRRM2, XAB2, CAD, PFKL, ANAPC2, SZRD1, TACC3, NEURL4, GATAD2A, GRINA, EIF4G1, CIZ1, RPS6KA4, CLUH, FURIN, KDM5C, DCAF15, IRAK1, INCENP, PKM, EEF2, FBRS,
PES1, SART1, DHX38, CENPB, PRPF19, LRRC59, NCAPD2, ACIN1, MAZ, REXO1, NPLOC4, HDGF, SUPT6H, SF3A2, USP19, DHX37, KHSRP, HCFC1, DAZAP1, USF2, ATP13A1, CPSF7, ATXN2L, P4HB, MYH9
